# negative regulation of phosphatidylinositol 3-kinase/protein kinase B signal transduction

Organism: Mus musculus
Source: Gene Ontology annotations
Aspect: biological process
Evidence codes: IBA biological aspect of ancestor; IDA direct assay; IEA electronic annotation; IGI genetic interaction; IMP mutant phenotype; ISO sequence orthology; ISS sequence or structural similarity

Any process that stops, prevents, or reduces the frequency, rate or extent of phosphatidylinositol 3-kinase/protein kinase B signal transduction.

Genes annotated directly (57):
- Plekha1 (pleckstrin homology domain containing A1): involved in, IBA; IEA; ISO
- Mmp3 (matrix metallopeptidase 3): involved in, IMP (part of cellular response to oxidative stress) PMID:20969476
- Mir143 (microRNA 143): acts upstream of or within, IDA PMID:21441927
- Magi2 (membrane associated guanylate kinase, WW and PDZ domain containing 2): involved in, ISS; ISO
- Ncor1 (nuclear receptor co-repressor 1): acts upstream of or within, IMP PMID:17606624
- Aim2 (absent in melanoma 2): involved in, IDA PMID:26095253; IDA PMID:26107252; IDA PMID:33505023
- Otud3 (OTU domain containing 3): acts upstream of or within, ISO PMID:26280536
- Ptprj (protein tyrosine phosphatase receptor type J): involved in, ISS; ISO
- Sfrp5 (secreted frizzled-related sequence protein 5): involved in, ISO
- Lemd2 (LEM domain containing 2): involved in, IMP PMID:25790465
- Ppara (peroxisome proliferator activated receptor alpha): acts upstream of or within, ISO
- Sco1 (SCO1 cytochrome c oxidase assembly protein): acts upstream of or within, IDA (occurs in adipocyte; has input Akt1) PMID:28647369
- Cdkn2a (cyclin dependent kinase inhibitor 2A): involved in, IMP PMID:19057511
- Sirt7 (sirtuin 7): acts upstream of or within, ISO | involved in, IEA; ISO
- Flcn (folliculin): acts upstream of or within, IMP (negatively regulates phosphatidylinositol 3-kinase/protein kinase B signal transduction) PMID:19850877
- Mir423 (microRNA 423): acts upstream of or within negative effect, IDA PMID:28411267; IMP PMID:28411267
- Drd2 (dopamine receptor D2): acts upstream of or within, IMP (negatively regulates phosphatidylinositol 3-kinase/protein kinase B signal transduction) PMID:17251429
- Ppp2ca (protein phosphatase 2 (formerly 2A), catalytic subunit, alpha isoform): acts upstream of or within, ISO | involved in, IMP PMID:26974206
- Usp49 (ubiquitin specific peptidase 49): acts upstream of or within, ISO | involved in, IEA; ISO
- Ppp2r1a (protein phosphatase 2, regulatory subunit A, alpha): involved in, IMP PMID:26974206
- Pten (phosphatase and tensin homolog): acts upstream of or within, IMP (negatively regulates phosphatidylinositol 3-kinase/protein kinase B signal transduction) PMID:20448149; IMP (occurs in epithelium of epididymis; negatively regulates phosphatidylinositol 3-kinase/protein kinase B signal transduction) PMID:25512490; ISO PMID:26280536 | involved in, IMP PMID:10339565; IMP PMID:16675393; IMP (occurs in fibroblast of cardiac tissue) PMID:19147652; IMP PMID:20940307; 1 more
- Mtm1 (X-linked myotubular myopathy gene 1): acts upstream of or within, IMP (occurs in skeletal muscle tissue; negatively regulates phosphatidylinositol 3-kinase/protein kinase B signal transduction) PMID:23695157
- Tsc2 (TSC complex subunit 2): acts upstream of or within, IGI with Pten (occurs in lymph node) PMID:16027169; IMP (occurs in lymph node) PMID:16027169
- Bank1 (B cell scaffold protein with ankyrin repeats 1): acts upstream of or within, IGI with Cd40 (negatively regulates phosphatidylinositol 3-kinase/protein kinase B signal transduction) PMID:16546095 | involved in, IBA
- Sh2b3 (SH2B adaptor protein 3): involved in, IDA (part of thrombopoietin-mediated signaling pathway) PMID:15337790
- Cntnap2 (contactin associated protein-like 2): involved in, IMP (part of social behavior) PMID:30816216; IMP (occurs in dorsal root ganglion) PMID:31874168
- Inpp5k (inositol polyphosphate 5-phosphatase K): involved in, IMP PMID:19250614; IBA; IEA; ISO
- Pou5f1 (POU domain, class 5, transcription factor 1): acts upstream of or within, IMP PMID:23495099
- Btn2a2 (butyrophilin, subfamily 2, member A2): acts upstream of or within, IGI with Cd28 (negatively regulates phosphatidylinositol 3-kinase/protein kinase B signal transduction) PMID:23589618
- Cavin3 (caveolae associated 3): acts upstream of or within, IMP PMID:24069528
- Dlg1 (discs large MAGUK scaffold protein 1): acts upstream of or within, IMP (negatively regulates phosphatidylinositol 3-kinase/protein kinase B signal transduction) PMID:20448149
- Trem2 (triggering receptor expressed on myeloid cells 2): involved in, IMP (part of cellular response to lipopolysaccharide; occurs in microglial cell) PMID:29663649; IEA; ISO
- Ddb1 (damage specific DNA binding protein 1): acts upstream of or within, ISO
- Dcaf13 (DDB1 and CUL4 associated factor 13): acts upstream of or within, ISO
- Fkbp5 (FK506 binding protein 5): acts upstream of or within, ISO | involved in, IEA; ISO
- Rapgef1 (Rap guanine nucleotide exchange factor (GEF) 1): acts upstream of or within, IGI with Fgf2 (negatively regulates phosphatidylinositol 3-kinase/protein kinase B signal transduction) PMID:16858399
- Lingo1 (leucine rich repeat and Ig domain containing 1): acts upstream of or within, IDA (occurs in dopaminergic neuron; occurs in midbrain) PMID:17726113
- Cib1 (calcium and integrin binding 1): involved in, IMP PMID:22128142
- Cryba1 (crystallin, beta A1): involved in, ISO
- Lox (lysyl oxidase): acts upstream of or within, IDA PMID:28538980; IMP PMID:28538980
- Pkhd1 (polycystic kidney and hepatic disease 1): involved in, ISO
- Nherf1 (NHERF family PDZ scaffold protein 1): acts upstream of or within, IGI with Pdgfb PMID:16456542 | involved in, IMP PMID:16456542; IMP PMID:18190691; IEA; ISO
- Obscn (obscurin, cytoskeletal calmodulin and titin-interacting RhoGEF): involved in, IDA PMID:28826662
- Epha7 (Eph receptor A7): involved in, IDA PMID:19036963
- Smpd3 (sphingomyelin phosphodiesterase 3, neutral): acts upstream of or within, IMP PMID:24505141
- Pik3ip1 (phosphoinositide-3-kinase interacting protein 1): involved in, IBA; IEA; ISO
- Drd3 (dopamine receptor D3): acts upstream of or within, IMP (negatively regulates phosphatidylinositol 3-kinase/protein kinase B signal transduction) PMID:17251429
- Igf1r (insulin-like growth factor I receptor): acts upstream of or within, IMP (negatively regulates phosphatidylinositol 3-kinase/protein kinase B signal transduction) PMID:18451178
- Serpine2 (serine (or cysteine) peptidase inhibitor, clade E, member 2): acts upstream of or within, IGI with F2 PMID:18398001
- Sirt1 (sirtuin 1): involved in, IMP PMID:21149730; IEA; ISO
- Pik3cb (phosphatidylinositol-4,5-bisphosphate 3-kinase catalytic subunit beta): involved in, IMP (occurs in heart) PMID:30496354; IEA; ISO
- Nherf2 (NHERF family PDZ scaffold protein 2): acts upstream of or within, IGI with Pdgfb (negatively regulates phosphatidylinositol 3-kinase/protein kinase B signal transduction) PMID:16456542 | involved in, IEA
- Wdr91 (WD repeat domain 91): involved in, IEA
- Plk3 (polo like kinase 3): involved in, IMP PMID:20940307
- Lmbrd1 (LMBR1 domain containing 1): acts upstream of or within, IMP PMID:24078630
- Nlrc3 (NLR family, CARD domain containing 3): involved in, IMP PMID:27951586
- Phlda3 (pleckstrin homology like domain, family A, member 3): involved in, ISS; IBA; IEA; ISO

Genes annotated directly: involved in, IEA; ISO (9):
Gper1, Dag1, Rack1, Rubcn, Ddit3, Mstn, Twist1, Pip5kl1, Stambp

Genes annotated directly: involved in, ISS; IEA; ISO (6):
Dab2ip, Hyal2, Mul1, Nop53, Pdcd6, Them4

Genes annotated directly: involved in, ISO; IEA (4):
Inpp5e, Ptpn1, Klf4, Phlpp1

Identifier: GO:0051898
Synonyms: negative regulation of phosphatidylinositol 3-kinase signaling/protein kinase B signal transduction; negative regulation of PI3K-PKB/Akt pathway; negative regulation of PI3K/Akt signal transduction; negative regulation of PI3K/PKB signal transduction
Parent terms: is a regulation of phosphatidylinositol 3-kinase/protein kinase B signal transduction; is a negative regulation of intracellular signal transduction
Regulates: negatively regulates phosphatidylinositol 3-kinase/protein kinase B signal transduction
